Organism: Homo sapiens
Source: DisGeNET, all sources
Class: Sign or Symptom

Score below 0.1, mostly text-mined (10):
MIF HLA-DQA1 MBL2 PGC ADAM17 TNF PSCA SLFN12 MIR200A MIR27A

Disease: Mucosal atrophy
UMLS: C2242595
